# GO0015629 actin cytoskeleton

Organism: Homo sapiens
Source: miEAA, miRWalk GO mature

microRNAs (146):
hsa-let-7a-5p hsa-let-7b-5p hsa-let-7c-5p hsa-let-7d-5p hsa-let-7e-5p hsa-let-7i-5p hsa-miR-1-3p hsa-miR-100-5p hsa-miR-101-3p hsa-miR-103a-3p hsa-miR-106a-5p hsa-miR-106b-3p hsa-miR-107 hsa-miR-10a-3p hsa-miR-10a-5p hsa-miR-1180-3p hsa-miR-122-5p hsa-miR-1224-3p hsa-miR-1224-5p hsa-miR-1226-3p hsa-miR-1229-3p hsa-miR-124-3p hsa-miR-125a-5p hsa-miR-125b-5p hsa-miR-126-3p
hsa-miR-1260b hsa-miR-128-3p hsa-miR-1296-5p hsa-miR-1301-3p hsa-miR-130a-3p hsa-miR-130b-3p hsa-miR-132-3p hsa-miR-133a-3p hsa-miR-133b hsa-miR-138-5p hsa-miR-140-3p hsa-miR-141-3p hsa-miR-142-3p hsa-miR-143-3p hsa-miR-145-5p hsa-miR-146a-5p hsa-miR-149-5p hsa-miR-153-3p hsa-miR-155-5p hsa-miR-15a-5p hsa-miR-15b-5p hsa-miR-16-5p hsa-miR-17-3p hsa-miR-17-5p hsa-miR-181b-5p
hsa-miR-182-5p hsa-miR-183-5p hsa-miR-184 hsa-miR-185-5p hsa-miR-186-5p hsa-miR-18a-3p hsa-miR-18a-5p hsa-miR-191-5p hsa-miR-1915-5p hsa-miR-192-5p hsa-miR-193b-3p hsa-miR-194-5p hsa-miR-196a-5p hsa-miR-196b-5p hsa-miR-197-3p hsa-miR-19b-3p hsa-miR-200a-3p hsa-miR-200b-3p hsa-miR-200c-3p hsa-miR-203a-3p hsa-miR-204-5p hsa-miR-20a-5p hsa-miR-21-5p hsa-miR-211-5p hsa-miR-214-3p
hsa-miR-215-5p hsa-miR-218-5p hsa-miR-22-3p hsa-miR-221-3p hsa-miR-222-3p hsa-miR-23a-3p hsa-miR-23b-3p hsa-miR-24-3p hsa-miR-25-3p hsa-miR-26a-2-3p hsa-miR-26a-5p hsa-miR-26b-5p hsa-miR-27a-3p hsa-miR-296-3p hsa-miR-29a-3p hsa-miR-30a-5p hsa-miR-30b-5p hsa-miR-30c-5p hsa-miR-30d-5p hsa-miR-31-5p hsa-miR-32-5p hsa-miR-320a-3p hsa-miR-324-3p hsa-miR-324-5p hsa-miR-328-3p
hsa-miR-330-5p hsa-miR-331-3p hsa-miR-335-5p hsa-miR-339-5p hsa-miR-33a-5p hsa-miR-342-3p hsa-miR-34a-5p hsa-miR-3615 hsa-miR-365a-3p hsa-miR-373-3p hsa-miR-375-3p hsa-miR-378a-3p hsa-miR-378a-5p hsa-miR-3934-5p hsa-miR-421 hsa-miR-423-5p hsa-miR-424-5p hsa-miR-425-5p hsa-miR-429 hsa-miR-455-3p hsa-miR-484 hsa-miR-503-5p hsa-miR-505-3p hsa-miR-520a-3p hsa-miR-610
hsa-miR-615-3p hsa-miR-652-3p hsa-miR-7-5p hsa-miR-744-5p hsa-miR-760 hsa-miR-766-3p hsa-miR-769-3p hsa-miR-769-5p hsa-miR-877-3p hsa-miR-877-5p hsa-miR-9-5p hsa-miR-92a-3p hsa-miR-92b-3p hsa-miR-93-3p hsa-miR-93-5p hsa-miR-940 hsa-miR-941 hsa-miR-96-5p hsa-miR-98-5p hsa-miR-99a-5p hsa-miR-99b-3p
